# ZNF644 (zinc finger protein 644)

Organism: Homo sapiens
Source: ChEA3 tissue library, lymphatic
Content: genes co-expressed with the factor in samples of this tissue

Co-expressed genes (300):
ZNF678, PPIP5K2, SCAF11, PHIP, SP3, ERBIN, RIF1, BRCA2, MGA, AKAP9, CHD9, BRWD1, PDS5A, ZNF148, DMXL1, CEP350, KDM5A, ESCO1, MORC3, BCLAF1, PRPF40A, CSNK1G3, CPLANE1, PDS5B, FANCM,
ARFGEF1, DOP1A, TRIP11, SMARCAD1, ALMS1, ANKRD36BP2, CCDC7, STAG1, TBCK, MIS18BP1, ATRX, ZNF776, STAG2, UBR1, VPS13B, RB1, ZNF480, BIRC6, ZNF510, FRYL, PCM1, RB1CC1, CHD6, RNF169, SHPRH,
PBRM1, CPSF2, ZNF518B, ICE2, TASOR, CENPC, N4BP2, CEP162, RICTOR, RANBP2, RP5-1092L12.2, AC159540.14, UBE3A, NSD1, ZZZ3, ZNF100, KRR1, SRBD1, TRPM7, ETAA1, MATR3, ACAP2, KIAA1143, TPR, PIBF1,
FBXL4, ZNF254, TOGARAM1, XRCC2, JMJD1C, BAG4, REV3L, VIRMA, MSH3, PTP4A1P3, CEP97, VCPIP1, ZNF268, BLTP1, TAF2, CMTR2, RAD51B, ZNF260, TRAPPC8, ZNF407, ZNF124, ASCC3, DIS3, VPS13C, MAB21L3,
ZSCAN12, XPO4, ATP2B1, CEP295, SP4, CNOT7, ZNF141, SMC5, APPL1, ARID2, ZNF253, GPALPP1, CNTRL, MTREX, GPATCH2, SCAND3P1, TRDMT1, USP34, ZNF737, MTND5P5, SMAD2, AL356053.1, RIMBP3C, TBC1D32, NBAS,
MED13, ZNF730, TOP2B, PCNX4, TAS2R30, BRIP1, ZBTB41, SNX13, ZNF33A, ZNF493, TMEM14EP, SMC6, KIDINS220, ZDHHC21, CLASP2, PIK3C3, SECISBP2L, CARF, RP11-1264N5.1, PHF3, CCDC90B, ARHGAP5, MAP3K1, DHX15, KRABD5,
TMEM182, RTTN, GDAP2, NUFIP2, MKLN1, ZNF84, ATP11B, ZBED6, PHF20L1, THUMPD1, CHML, ATR, FER, STAU2, ZFR, ZNF726, ZNF91, ZNF800, ELF2, ZNF441, OMA1, ANKRD36, PPP6R3, ZNF484, SAMD9,
PPP4R3B, NEMF, MTHFD2L, INTS2, ITGB3BP, RFX3, ATF2, WASHC4, CAND1, CHD1, MED23, BPTF, FOXN2, REST, ZNF451, PANK3, SETX, RP11-477E3.2, MIB1, UBA6, NIPBL, STRBP, PTAR1, DNAJB14, NEDD1,
FRS2, KIAA1586, THOC2, DDX6, ZGRF1, TAS2R31, RLIM, RBM12, USP37, RP11-313J2.1, RFC1, AC003989.4, KIF20B, LTN1, PRP4K, SLF2, ARPP19, TUT4, RO60, POFUT3, ANKRD26, ZNF12, LCLAT1, MAN1A2, RP11-47I22.4,
NEK1, CEP85L, FMO6P, RSF1, ZNF780B, GLRA3, FAM135A, PHKB, RALGAPA1, VPS50, IBTK, ZNF252P, ZDHHC15, FSIP2, TTI2, VN1R84P, RPL21P32, NRDE2, ZNF670-ZNF695, OPA1, MPHOSPH9, ZNF616, TAS2R50, RP11-400K9.2, AC092881.1,
ZNF680, SOCS4, RP11-632K20.7, G2E3, DNAJC10, ZNF880, PDIK1L, RP11-52B19.1, DCAF17, MARCHF7, SRFBP1, ZNF708, SPG11, SUV39H2, EPC2, AC003989.3, SIKE1, APLF, GLRX5, MYO9A, MRPL49P2, RP11-447G11.1, STK33, SHOC2, ZNF654,
RP11-384B12.3, COG5, GOLGA4, ZNF782, PRORP, TGS1, ITPR2, TRIP12, SCLT1, CD2AP, OXR1, TDRD15, MON2, MRPS30, RP11-124L9.1, DZIP3, TMEM184C, PKN2, BAZ2B, VWA8, RBM41, MRPS10P1, SINHCAF, TAS2R3, ATAD5
